# Modification-dependent Macromolecule Catabolic Process (GO:0043632)

Organism: Homo sapiens
Source: Enrichr library GO Biological Process 2026
Set type: genes annotated to a Gene Ontology biological process
Resource: http://www.geneontology.org/

Genes (13):
- DIS3L2 (DIS3 like 3'-5' exoribonuclease 2)
- FAU (FAU ubiquitin like and ribosomal protein S30 fusion)
- ISG15 (ISG15 ubiquitin like modifier)
- NEDD8 (NEDD8 ubiquitin like modifier)
- RNF123 (ring finger protein 123)
- RPS27A (ribosomal protein S27a)
- TUT1 (terminal uridylyl transferase 1, U6 snRNA-specific)
- TUT4 (terminal uridylyl transferase 4)
- TUT7 (terminal uridylyl transferase 7)
- UBA52 (ubiquitin A-52 residue ribosomal protein fusion product 1)
- UBAC1 (UBA domain containing 1)
- UBB (ubiquitin B)
- UBC (ubiquitin C)
